Organism: Xenopus tropicalis
Source: Gene Ontology annotations
Aspect: biological process
Evidence codes: IBA biological aspect of ancestor; IEA electronic annotation; ISS sequence or structural similarity

Genes annotated directly (4):
- eif6 (eukaryotic translation initiation factor 6): acts upstream of or within, IEA
- sbds: acts upstream of or within, IEA; ISS
- efl1 (elongation factor like GTPase 1): acts upstream of or within, IEA | involved in, IBA
- znf574 (zinc finger protein 574): acts upstream of or within, ISS

Further genes annotated to more specific terms (1):
abt1

GO term: cytosolic ribosome assembly
The aggregation, arrangement and bonding together of the large and small ribosomal subunits into a functional cytosolic ribosome. Distinct stages of this process take place first in the nucleolus, then in the nucleus and finally in the cytosol.
Identifier: GO:0042256
Synonyms: mature ribosome assembly
Parent terms: is a ribosome assembly
Child terms with annotated genes: cytosolic small ribosomal subunit assembly (1)
